Organism: Rattus norvegicus
Source: Alliance of Genome Resources disease annotations
Evidence codes: IEA electronic annotation

Associated genes (1):
- Ints1 (integrator complex subunit 1): implicated via orthology, IEA based on INTS1 (Hsa), ints1 (Dre)

Disease: neurodevelopmental disorder with cataracts, poor growth, and dysmorphic facies
A syndrome that is characterized by impaired intellectual development with absent language and short stature and that has material basis in homozygous mutation in the INTS1 gene on chromosome 7p22.
Identifier: DOID:0070346
Synonyms: INTS1-RELATED CONDITION; NDCAGF
Parent terms: is a syndrome; is a cataract; is a Facies; is a Neurodevelopmental Disorders; is a Growth Disorders
